Organism: Homo sapiens
Source: miEAA, NPInter mature

microRNAs (9):
- hsa-miR-1224-3p
- hsa-miR-133b
- hsa-miR-17-3p
- hsa-miR-186-3p
- hsa-miR-1915-3p
- hsa-miR-224-5p
- hsa-miR-509-3-5p
- hsa-miR-509-3p
- hsa-miR-876-3p

microRNA set: SLC25A13
